# regulation of neurofibrillary tangle assembly

Organism: Mus musculus
Source: Gene Ontology annotations
Aspect: biological process
Evidence codes: ISO sequence orthology

Any process that modulates the frequency, rate or extent of neurofibrillary tangle assembly.

Genes annotated directly (3):
- Mark2 (MAP/microtubule affinity regulating kinase 2): involved in, ISO
- Map2 (microtubule-associated protein 2): involved in, ISO
- Dyrk1a (dual-specificity tyrosine phosphorylation regulated kinase 1a): involved in, ISO

Further genes annotated to more specific terms (3):
Clu, Sorl1, Apoe

Identifier: GO:1902996
Synonyms: regulation of neurofibrillary tangle formation
Parent terms: is a regulation of inclusion body assembly
Regulates: regulates neurofibrillary tangle assembly
Child terms with annotated genes: negative regulation of neurofibrillary tangle assembly (1); positive regulation of neurofibrillary tangle assembly (2)
